Relations of Homo sapiens HS3ST5 in curated interaction databases, through Pathway Commons

HS3ST5 interacts with CHMP4C (BioGRID) [PMID 31586073].